# Migraine

Organism: Homo sapiens
Source: Harmonizome dataset DisGeNET Gene-Disease Associations
Set type: disease
Association: gene-disease associations curated from genetic association studies
Measurement: genetic association by data aggregation from genome-wide association and other genetic association studies

A brain disease that is characterized by moderate to severe headaches, nausea, extreme sensitivity to light and sound and intense unilaterial throbbing or pulsing. (Human Disease Ontology, DOID_6364)

Genes (92):
ESR1 REM1 NEDD4L ADARB2 ESR2 TRPV1 TRPA1 ATP1A2 TRPV3 LRP1 LTA BDNF SLC6A4 INSR HTR2B IL1B OPRM1 NOS2 WDHD1 HTR6 VSTM4 SESN2 PAG1 MTHFR DPEP1
SOD2 NOTCH3 SPTAN1 CACNB4 PRDX1 FLVCR1 MAOA HTR1B VWF APOE ATP1A3 TAC1 AGT LEP SLC25A42 CAT ADORA2A CALCA TRPM8 CTLA4 GRIA1 ACE ASIC1 HLA-DQB2 CSAD
HTR2A SOD1 CRP TGFBR2 EDN1 EDNRB PRDM16 TGFBI ACE2 DRD4 TSPAN2 TNF NELFE KCNK18 DRD2 SLC6A3 CASQ1 MTR TSPAN33 NOS3 F5 FSHR DBH CACNA1E DDC
KCNN3 MTRR GNAO1 CSNK1D MEF2D SCN1A LDLR AGTR1 HLA-DQB1 MTHFD1 PRRT2 HTR2C IGHMBP2 CACNA1A EDNRA MMP2 MMP16

Link: https://www.disgenet.org/browser/0/1/0/C1735856
